# 16152586-Table1

Organism: Homo sapiens
Source: Harmonizome dataset GeneSigDB Published Gene Signatures
Set type: PubMedID
Association: gene-PubMedID associations by PubMedID of publication reporting gene signature
Measurement: association by data aggregation

Genes (14):
- CALM1 (calmodulin 1)
- DEK (DEK proto-oncogene)
- BCL2 (BCL2 apoptosis regulator)
- CASP8 (caspase 8)
- RAB31 (RAB31, member RAS oncogene family)
- DR1 (down-regulator of transcription 1)
- ERBB2 (erb-b2 receptor tyrosine kinase 2)
- RAD21 (RAD21 cohesin complex component)
- NRAS (NRAS proto-oncogene, GTPase)
- RAB6A (RAB6A, member RAS oncogene family)
- RAB34 (RAB34, member RAS oncogene family)
- SUMO1 (small ubiquitin like modifier 1)
- EGFR (epidermal growth factor receptor)
- EPHA1 (EPH receptor A1)

Study: PMID:16152586
Link: http://genesigdb.org/genesigdb/signaturedetail.jsp?signatureId=16152586-Table1
